GO term: TFIID-class transcription factor complex binding
Species: Macaca mulatta
Database: Gene Ontology annotations
Description: Binding to a general RNA polymerase II transcription factor belonging to the TFIID complex, one of the factors involved in formation of the preinitiation complex (PIC) by RNA polymerase II.
Identifier: GO:0001094
Synonyms: TFIID-class transcription factor binding
Parent terms: is a RNA polymerase II general transcription initiation factor binding
Aspect: molecular function
Evidence codes: IEA electronic annotation

Genes annotated directly: enables, IEA (8):
AHR, ERCC1, ERCC4, FBL, NOP58, RUVBL1, TP53, ZNHIT6
